Set: GOBP_MEIOTIC_SPINDLE_ASSEMBLY
Species: Homo sapiens
Database: MSigDB 2026.2.Hs, GO biological process
Description: meiotic spindle assembly
Exact source: GO:0090306

Members (10):
PTEN, SKA1, GOLGA2, TUBB8, NDC80, SKA2, DDB1, DCAF13, WASHC5, SKA3
